regulation of translation
Xenopus tropicalis, Gene Ontology annotations

Any process that modulates the frequency, rate or extent of the chemical reactions and pathways resulting in the formation of proteins by the translation of mRNA or circRNA.

Identifier: GO:0006417
Synonyms: regulation of protein anabolism; regulation of protein biosynthesis; regulation of protein formation; regulation of protein synthesis
Parent terms: is a post-transcriptional regulation of gene expression; is a regulation of protein metabolic process
Regulates: regulates translation
Child terms with annotated genes: regulation of translational initiation (29); regulation of translational elongation (5); regulation of translational termination (5); translational readthrough (5); negative regulation of translation (43); regulation of translation in response to stress (3); positive regulation of translation (30); regulation of mitochondrial translation (5); regulation of translation at synapse (4); regulation of cytoplasmic translation (11)
Aspect: biological process
Evidence codes: IBA biological aspect of ancestor; IEA electronic annotation; ISS sequence or structural similarity

Genes annotated directly (3):
- alkbh5 (alkB homolog 5, RNA demethylase): acts upstream of or within, ISS
- dus3l (dihydrouridine synthase 3-like): acts upstream of or within, ISS
- qtman (queuosine-tRNA mannosyltransferase): acts upstream of or within, ISS | involved in, IBA

Genes annotated directly: acts upstream of or within, IEA (11):
cpeb1, cpeb2, cpeb3, cpeb4, eif2ak1, fmr1, frx1l, fxr1, LOC101730948, LOC101733112, nanos3

Genes annotated directly: involved in, IBA (9):
pum3, msi1, mrpl4, dazap1, gcn1, mettl18, mrpl1, cyfip1, msi2

Further genes annotated to more specific terms (85):
ago2, ago3, ago4, alkbh1, bzw1, bzw2, cirbp, cnbp, cnot1, cnot9, ctif, dap, dazl, ddx6, dhx29, eef2k, eefsec, eif2ak2, eif2ak3, eif2ak4, eif2s1, eif3k, eif4ebp2, eif4enif1, eif4g2,
eif5a2, etf1, gigyf1, gigyf2, guf1, habp4, impact, impact-B, ireb2, jmjd4, klhl25, larp1, larp1b, larp4, larp4b, lin28a, lrpprc, lsm14a, malsu1, mif4gd, mrpl13, mtg1, nanos1, nanos2, ncbp1,
nck1, nck2, ogfod1, paip1, paip2b, patl2, pkr2, prr16, pym1, rack1, rbm24, rida, rmnd1, rpl13a, rwdd3, samd4a, samd4b, secisbp2, secisbp2l, sepsecs, sh3bgrl, shfl, srp9, ssb, tent5b,
trim71, trnau1ap, trub2, upf3a, upf3b, uqcc2, zar1, zar1l, zar1l2, zcchc4
